microRNA set: proteasome-mediated ubiquitin-dependent protein catabolic process (GO:0043161)
Species: Mus musculus
Database: miEAA, GO Annotations indirect mature

microRNAs (273):
mmu-miR-324-3p mmu-miR-362-3p mmu-miR-669c-3p mmu-miR-98-5p mmu-miR-669n mmu-miR-883b-3p mmu-miR-590-5p mmu-miR-709 mmu-let-7g-5p mmu-miR-298-5p mmu-miR-490-5p mmu-miR-149-5p mmu-miR-1264-3p mmu-miR-505-5p mmu-miR-3473a mmu-miR-34b-3p mmu-miR-331-3p mmu-miR-742-3p mmu-miR-669j mmu-miR-465c-5p mmu-miR-1953 mmu-miR-465a-5p mmu-miR-199b-3p mmu-miR-361-5p mmu-miR-1897-5p
mmu-miR-1961 mmu-miR-669p-5p mmu-miR-205-5p mmu-miR-340-5p mmu-miR-1a-3p mmu-miR-155-5p mmu-miR-301b-3p mmu-let-7i-5p mmu-miR-667-3p mmu-miR-3080-3p mmu-miR-25-3p mmu-miR-1981-5p mmu-miR-181c-5p mmu-miR-30e-5p mmu-miR-23a-3p mmu-miR-3087-3p mmu-miR-5101 mmu-miR-3471 mmu-miR-155-3p mmu-miR-3064-3p mmu-miR-369-3p mmu-miR-466m-3p mmu-miR-203-5p mmu-miR-696 mmu-miR-181d-5p
mmu-miR-3475-3p mmu-miR-466i-3p mmu-miR-350-3p mmu-miR-185-5p mmu-miR-302b-3p mmu-miR-466f-3p mmu-miR-690 mmu-miR-873a-5p mmu-miR-466o-3p mmu-miR-216b-5p mmu-miR-20a-5p mmu-miR-3470b mmu-miR-29b-3p mmu-miR-3097-3p mmu-miR-3102-5p mmu-let-7e-5p mmu-miR-703 mmu-miR-329-3p mmu-miR-292a-5p mmu-miR-29b-1-5p mmu-miR-706 mmu-miR-181b-5p mmu-miR-466d-3p mmu-miR-5127 mmu-miR-692
mmu-miR-200a-3p mmu-miR-146b-5p mmu-miR-5129-5p mmu-miR-1907 mmu-miR-24-3p mmu-miR-181a-5p mmu-miR-10b-5p mmu-miR-186-5p mmu-miR-342-5p mmu-miR-3088-3p mmu-miR-339-5p mmu-miR-199a-3p mmu-miR-377-3p mmu-miR-15a-5p mmu-miR-3965 mmu-miR-539-3p mmu-miR-3063-3p mmu-miR-682 mmu-miR-10a-5p mmu-miR-495-3p mmu-miR-204-5p mmu-miR-3082-5p mmu-miR-686 mmu-miR-150-5p mmu-miR-669f-3p
mmu-miR-128-3p mmu-miR-3470a mmu-miR-151-5p mmu-miR-335-3p mmu-miR-543-3p mmu-miR-5098 mmu-miR-5125 mmu-miR-344f-5p mmu-miR-214-3p mmu-miR-351-5p mmu-miR-26a-5p mmu-miR-669a-5p mmu-miR-669i mmu-miR-466l-5p mmu-miR-3064-5p mmu-miR-15b-5p mmu-miR-93-5p mmu-miR-380-3p mmu-miR-541-5p mmu-miR-433-3p mmu-miR-27a-3p mmu-miR-425-5p mmu-miR-5133 mmu-miR-466f mmu-miR-374b-5p
mmu-miR-188-5p mmu-miR-342-3p mmu-miR-17-5p mmu-miR-105 mmu-miR-670-5p mmu-miR-466n-3p mmu-miR-297a-5p mmu-miR-34b-5p mmu-miR-206-3p mmu-miR-466a-3p mmu-miR-1971 mmu-miR-467f mmu-miR-544-5p mmu-miR-344-3p mmu-miR-182-5p mmu-let-7c-5p mmu-miR-1941-3p mmu-miR-467g mmu-miR-101a-3p mmu-miR-669m-3p mmu-miR-669l-5p mmu-miR-877-5p mmu-miR-3084-3p mmu-miR-677-5p mmu-miR-19b-3p
mmu-miR-29a-3p mmu-let-7d-5p mmu-miR-20b-5p mmu-miR-106b-5p mmu-miR-466q mmu-miR-568 mmu-miR-466j mmu-miR-883a-3p mmu-miR-465b-5p mmu-miR-466e-3p mmu-miR-466i-5p mmu-miR-22-3p mmu-miR-3057-3p mmu-miR-294-3p mmu-miR-223-3p mmu-miR-7212-3p mmu-miR-695 mmu-miR-466l-3p mmu-miR-3089-5p mmu-miR-466n-5p mmu-miR-125a-5p mmu-miR-3969 mmu-miR-129-5p mmu-let-7f-5p mmu-miR-494-3p
mmu-miR-3105-3p mmu-miR-302a-3p mmu-miR-466c-3p mmu-miR-5135 mmu-miR-193a-3p mmu-miR-291a-3p mmu-miR-23b-3p mmu-miR-448-3p mmu-let-7b-5p mmu-miR-344b-3p mmu-miR-9-5p mmu-miR-1b-5p mmu-miR-681 mmu-miR-7b-5p mmu-miR-452-3p mmu-miR-532-3p mmu-miR-295-3p mmu-miR-343 mmu-miR-290a-5p mmu-miR-217-5p mmu-miR-590-3p mmu-miR-1896 mmu-miR-124-3p mmu-miR-5126 mmu-miR-1958
mmu-miR-344d-3p mmu-miR-717 mmu-miR-381-3p mmu-miR-138-5p mmu-miR-760-5p mmu-miR-125b-5p mmu-miR-466p-3p mmu-miR-3085-3p mmu-miR-1906 mmu-miR-27b-3p mmu-miR-322-5p mmu-miR-5104 mmu-miR-16-5p mmu-miR-129-2-3p mmu-miR-466g mmu-miR-503-5p mmu-miR-143-5p mmu-miR-466m-5p mmu-miR-382-3p mmu-miR-297b-5p mmu-miR-680 mmu-miR-1192 mmu-miR-669m-5p mmu-miR-129-1-3p mmu-miR-1952
mmu-miR-141-3p mmu-miR-1195 mmu-miR-145a-5p mmu-miR-1900 mmu-miR-5123 mmu-miR-1199-5p mmu-miR-136-5p mmu-miR-434-3p mmu-miR-3110-5p mmu-miR-297c-5p mmu-miR-202-3p mmu-miR-410-3p mmu-miR-466h-5p mmu-miR-3078-5p mmu-let-7a-5p mmu-miR-344e-3p mmu-miR-450b-5p mmu-miR-218-5p mmu-miR-297b-3p mmu-miR-195a-5p mmu-miR-539-5p mmu-miR-302d-3p mmu-miR-207 mmu-miR-142a-3p mmu-miR-546
mmu-miR-5114 mmu-miR-466k mmu-miR-1912-3p mmu-miR-34a-5p mmu-miR-878-3p mmu-miR-466b-3p mmu-miR-376c-3p mmu-miR-876-5p mmu-miR-374c-5p mmu-miR-199a-5p mmu-miR-3473c mmu-miR-362-5p mmu-miR-714 mmu-miR-882 mmu-miR-188-3p mmu-miR-106a-5p mmu-miR-21a-5p mmu-miR-669f-5p mmu-miR-1894-5p mmu-miR-497a-5p mmu-miR-142a-5p mmu-miR-466d-5p mmu-miR-193b-3p
